# ZNF431 (zinc finger protein 431)

Organism: Homo sapiens
Source: TransmiR v3, ChIP-seq

Level 1: binding at a predicted promoter (14):
hsa-mir-1302-3, hsa-mir-4441, hsa-mir-4440, hsa-mir-6859-2, hsa-mir-2467, hsa-mir-4793, hsa-mir-12136, hsa-mir-1302-10, hsa-mir-4661, hsa-mir-587, hsa-mir-340, hsa-mir-548h-2, hsa-mir-4728, hsa-mir-7-3

Level 2: binding at a promoter supported by high-throughput data (16):
hsa-mir-1253 hsa-mir-2909 hsa-mir-3163 hsa-mir-3651 hsa-mir-3680-1 hsa-mir-4485 hsa-mir-4727 hsa-mir-4774 hsa-mir-499a hsa-mir-5000 hsa-mir-5001 hsa-mir-6070 hsa-mir-6516 hsa-mir-6859-3 hsa-mir-6866 hsa-mir-762
